Set: IST-MEL1
Species: Homo sapiens
Database: Harmonizome dataset Sanger Dependency Map Cancer Cell Line Proteomics
Description: cell line derived from Melanoma Tumour (Cell Model Passports, SIDM00225)
Link: https://cellmodelpassports.sanger.ac.uk/passports/SIDM00225
Set type: cell line
Association: gene-cell line associations by differential expression of genes across cell lines
Measurement: protein expression by mass spectrometry

Higher abundance (99):
CALD1, LINC00919, PRNP, MRPL3, FKBP9, PNKP, CKAP2L, DPP9, COPD2, PYGB, GNL3L, RAPGEF2, UBE2C, THUMPD3, MTR, AFF2, HAUS3, CHURC1, CALU, PDCD2, KCTD15, ARHGEF2, CIROZ, KMT2D, MAP3K20,
DSTN, FURIN, IRGQ, ZYX, PEPD, ERVK-5, ALDH1A3, GSN, DCPS, SCRN1, TMEM230, VAC14, FN1, LOC442389, SBDS, CEP170, CCDC33, IRF2BPL, SMTN, FAF1, TPX2, CDH26, CHMP2A, IFRD1, CPS1,
MRPS2, PTPN12, TNS3, MAD1L1, ACTN2, SYNM, CPNE1, CEP97, CCDC12, ANLN, CWF19L2, CUX1, GLYCTK, GPX4, WASL, AIRIM, RPRD1B, RPAP1, COG7, RDX, PURB, STRN4, VASP, CAPN2, WBP11,
BRMS1, PPP1R18, N4BP1, UBE2S, YKT6, PIP5K1C, ACTN4, NQO1, PDLIM5, ATP13A3, HAUS7, IKZF3, SYNE1, PRC1, C2CD2, EPN1, AKAP12, CRYAB, TGM2, LMCD1, ARHGAP35, RHEB, BIRC6, CDK13

Lower abundance (100):
- ABCC4 (ATP binding cassette subfamily C member 4 (PEL blood group))
- ADI1 (acireductone dioxygenase 1)
- AHDC1 (AT-hook DNA binding motif containing 1)
- ANAPC5 (anaphase promoting complex subunit 5)
- ARHGEF34P (Rho guanine nucleotide exchange factor 34, pseudogene)
- ARIH1 (ariadne RBR E3 ubiquitin protein ligase 1)
- ARL15 (ARF like GTPase 15)
- ARL4C (ARF like GTPase 4C)
- ASF1A (anti-silencing function 1A histone chaperone)
- BACC1 (BPTF associated chromatin complex component 1)
- BASP1 (brain abundant membrane attached signal protein 1)
- BCL2L13 (BCL2 like 13)
- BID (BH3 interacting domain death agonist)
- BLOC1S5 (biogenesis of lysosomal organelles complex 1 subunit 5)
- C12orf43 (chromosome 12 open reading frame 43)
- CCDC127 (coiled-coil domain containing 127)
- CCDC167 (coiled-coil domain containing 167)
- CEPT1 (choline/ethanolamine phosphotransferase 1)
- CGN (cingulin)
- CHCHD1 (coiled-coil-helix-coiled-coil-helix domain containing 1)
- CLN5 (CLN5 lysosomal BMP synthase)
- CLP1 (cleavage factor polyribonucleotide kinase subunit 1)
- COIL (coilin)
- COL9A3 (collagen type IX alpha 3 chain)
- COX5A (cytochrome c oxidase subunit 5A)
- COX7C (cytochrome c oxidase subunit 7C)
- CPT1A (carnitine palmitoyltransferase 1A)
- DAXX (death domain associated protein)
- DCP1B (decapping mRNA 1B)
- DCTN5 (dynactin subunit 5)
- DLX6 (distal-less homeobox 6)
- DNAJC16 (DnaJ heat shock protein family (Hsp40) member C16)
- DNAJC21 (DnaJ heat shock protein family (Hsp40) member C21)
- DOCK2 (dedicator of cytokinesis 2)
- EHHADH (enoyl-CoA hydratase and 3-hydroxyacyl CoA dehydrogenase)
- ERP29 (endoplasmic reticulum protein 29)
- EXOSC3 (exosome component 3)
- F11R (F11 receptor)
- FGB (fibrinogen beta chain)
- FXN (frataxin)
- GATB (glutamyl-tRNA amidotransferase subunit B)
- GGACT (gamma-glutamylamine cyclotransferase)
- GLT8D1 (glycosyltransferase 8 domain containing 1)
- GPATCH1 (G-patch domain containing 1)
- HOXC10 (homeobox C10)
- HTATIP2 (HIV-1 Tat interactive protein 2)
- IQCB1 (IQ motif containing B1)
- ITM2C (integral membrane protein 2C)
- JUND (JunD proto-oncogene, AP-1 transcription factor subunit)
- KAT7 (lysine acetyltransferase 7)
- KIF7 (kinesin family member 7)
- KPNA1 (karyopherin subunit alpha 1)
- LOC105375028 (uncharacterized LOC105375028)
- LRRC37A5P (leucine rich repeat containing 37 member A5, pseudogene)
- LYN (LYN proto-oncogene, Src family tyrosine kinase)
- MAZ (MYC associated zinc finger protein)
- METTL14 (methyltransferase 14, N6-adenosine-methyltransferase non-catalytic subunit)
- MFN1 (mitofusin 1)
- MRPL11 (mitochondrial ribosomal protein L11)
- MRPL50 (mitochondrial ribosomal protein L50)
- MRPL55 (mitochondrial ribosomal protein L55)
- MVK (mevalonate kinase)
- NDUFA13 (NADH:ubiquinone oxidoreductase subunit A13)
- NDUFA5 (NADH:ubiquinone oxidoreductase subunit A5)
- NDUFB1 (NADH:ubiquinone oxidoreductase subunit B1)
- NDUFS3 (NADH:ubiquinone oxidoreductase core subunit S3)
- NDUFS8 (NADH:ubiquinone oxidoreductase core subunit S8)
- NDUFV2 (NADH:ubiquinone oxidoreductase core subunit V2)
- NIPSNAP3A (nipsnap homolog 3A)
- OS9 (OS9 endoplasmic reticulum lectin)
- OXNAD1 (oxidoreductase NAD binding domain containing 1)
- PMPCA (peptidase, mitochondrial processing subunit alpha)
- PTPN2 (protein tyrosine phosphatase non-receptor type 2)
- PUS1 (pseudouridine synthase 1)
- PYGL (glycogen phosphorylase L)
- RBM19 (RNA binding motif protein 19)
- RNF169 (ring finger protein 169)
- RPP38 (ribonuclease P/MRP subunit p38)
- SCAF11 (SR-related CTD associated factor 11)
- SCCPDH (saccharopine dehydrogenase (putative))
- SGTB (small glutamine rich tetratricopeptide repeat co-chaperone beta)
- SLC25A1 (solute carrier family 25 member 1)
- STX17 (syntaxin 17)
- SURF1 (SURF1 cytochrome c oxidase assembly factor)
- SYMPK (symplekin scaffold protein)
- TAF10 (TATA-box binding protein associated factor 10)
- TFAP4 (transcription factor AP-4)
- TIMM44 (translocase of inner mitochondrial membrane 44)
- TMEM165 (transmembrane protein 165)
- TP53RK (TP53 regulating kinase)
- TRABD (TraB domain containing)
- UBIAD1 (UbiA prenyltransferase domain containing 1)
- UNC119B (unc-119 lipid binding chaperone B)
- USP15 (ubiquitin specific peptidase 15)
- VWA8 (von Willebrand factor A domain containing 8)
- WRAP53 (WD repeat containing antisense to TP53)
- XRN1 (5'-3' exoribonuclease 1)
- YJU2 (YJU2 splicing factor homolog)
- ZC3HC1 (zinc finger C3HC-type containing 1)
- ZZZ3 (zinc finger ZZ-type containing 3)
